adult abdominal fat mass
Drosophila melanogaster, FlyBase phenotype annotations (phenotypic class, or the anatomical structure affected)

Part of the adult fat body that is found in the abdomen. It contains the majority of the adult fat body tissue, much of which forms segmental plates lining the abdominal body wall (Lei et al., 2023; Ott et al., 2024). Adipocytes and oenocytes make up the abdominal fat body (Ott et al., 2024).

Identifier: FBbt:00003213
Synonyms: abdominal fat body
Parent terms: is a portion of tissue; part of adult abdomen; part of adult postcephalic fat mass

Genes whose perturbation gives this phenotype (1):
- Sgp (Sgroppino): Sgp<EY06744> PMID:30765784
